Organism: Xenopus tropicalis
Source: Gene Ontology annotations
Aspect: molecular function
Evidence codes: IBA biological aspect of ancestor; IEA electronic annotation

Genes annotated directly (1):
- tyms: enables, IEA; IBA

GO term: thymidylate synthase activity
Catalysis of the reaction: 5,10-methylenetetrahydrofolate + dUMP = 7,8-dihydrofolate + thymidylate.
Identifier: GO:0004799
Parent terms: is a 5,10-methylenetetrahydrofolate-dependent methyltransferase activity
